Organism: Homo sapiens
Source: Enrichr library Virus-Host PPI P-HIPSTer 2020
Set type: human proteins that interact, or are predicted to interact, with a virus or viral protein
Resource: http://phipster.org/

Genes (41):
STAT3, B2M, SRC, ATM, VCP, LILRB2, DUT, ARRB2, YWHAQ, CSNK2A1, NPM1, ITGA4, VCAM1, FN1, TP53, BRCA1, ARHGEF4, ESR1, SQSTM1, YWHAE, SUMO2, YWHAZ, SIRT1, YWHAG, SUMO1,
ERVK-9, BAG3, GRB2, STAT1, YWHAB, PSMD4, EP300, YWHAH, KIR3DS1, CD8A, SFN, APP, RAD23B, ELAVL1, UBC, LILRB1

Gene list: Human adenovirus 22 ORF1 (gene: E4)
